# endonucleolytic cleavage to generate mature 3'-end of SSU-rRNA from (SSU-rRNA, 5.8S rRNA, LSU-rRNA)

Organism: Caenorhabditis elegans
Source: Gene Ontology annotations
Aspect: biological process
Evidence codes: IBA biological aspect of ancestor

Endonucleolytic cleavage at the 3'-end of the SSU-rRNA from an originally tricistronic rRNA transcript that contained the Small Subunit (SSU) rRNA, the 5.8S rRNA, and the Large Subunit (LSU) rRNA in that order from 5' to 3' along the primary transcript, to produce the mature end of the SSU-rRNA.

Genes annotated directly (1):
- rps-21 (Small ribosomal subunit protein eS21): involved in, IBA

Identifier: GO:0000461
Parent terms: is a endonucleolytic cleavage of tricistronic rRNA transcript (SSU-rRNA, 5.8S rRNA, LSU-rRNA); is a rRNA 3'-end processing; part of maturation of SSU-rRNA from tricistronic rRNA transcript (SSU-rRNA, 5.8S rRNA, LSU-rRNA)
